# PRMT3 (protein arginine methyltransferase 3)

Organism: Homo sapiens
Source: ChEA3, Enrichr query co-occurrence library
Content: the 300 genes that most often appear with the factor in gene lists submitted for enrichment analysis

Co-occurring genes (298):
POLR1B, DDX21, NCOA3, AURKB, LRIG1, BHLHE40, CTPS1, MCM6, MRPS7, HOOK2, EPRS1, PRNP, GTPBP4, PITRM1, ABCE1, MCM7, MYC, HSPD1, POLR1G, CDK1, LYAR, MCM3, NOLC1, NOP58, SRMS,
SLC25A21, NOP56, MAD2L1, PSAT1, HSPH1, MRPS12, DKC1, MRTO4, CSE1L, RRM1, RRM2, CCNA2, TRIP13, TOP2A, TFRC, WDR43, SLC7A5, CDCA7, NOP16, C1QBP, PUS7, CCNB1, MCM4, UCK2, LMNB1,
GNL3, PRIM1, NOP2, KIF11, AURKA, BRIX1, DDR2, PA2G4, WDR12, PDPK1, RFC4, RRP15, CDC20, TMPO, ECT2, CELSR1, TRAF3, HSPA8, KPNA2, RMRP, HMMR, CKS2, NPM1, RANBP1, GART,
RPF2, COASY, UHRF1, TTK, CCT2, NOC3L, EGR1, NPM3, XPOT, MTHFD2, DNMT1, PRC1, HNRNPAB, ATAD2, FKBP4, DLGAP5, NUCLEOLIN, HSPA9, FEN1, RUVBL1, RACGAP1, PBK, NDC1, SYNCRIP, RRS1,
SMC4, HSP90AA1, MCM10, DTL, PSMG1, FARSB, RFC3, RAN, TPX2, MCM5, CTDSP2, ANLN, PAICS, VRK1, HSPE1, CCT3, CCND1, ATIC, NIFK, PFAS, EEF1E1, PCNA, CHEK2, TIPIN, MSH6,
SRSF1, BIRC5, NOL11, HMGB2, POLE2, MTHFD1, ASNS, KIF23, DCTPP1, CEP55, FANCA, CCT6A, SERBP1, PHGDH, CISD2, MAK16, SOAT2, CCDC86, GINS2, GPATCH4, PRMT5, BZW2, HSP90AB1, NUSAP1, SLC7A1,
GEMIN5, NUP107, RPP40, RRP12, SERPINB8, ASPM, SMC2, KIF2C, POPDC1, CDK4, HOOK1, CDKN3, MKI67, UTP4, UTP20, IARS1, EBNA1BP2, DDIT4, KIF20A, CDC45, NAT10, UBE2C, NCAPG, MLF2, DDX39A,
SGK1, DUT, NIP7, MRPL3, TSR1, HELLS, UBE2T, CDC7, RAD51AP1, BOP1, RRP1B, POLR2D, BUB1, MELK, EZH2, STIP1, PAK1IP1, RSL1D1, LBR, PCDHB16, FKBP5, DDX18, EMG1, SNRPD2, SET,
PXDN, TYMS, PRMT1, TMEM97, NOL6, SPDL1, UTP18, PARP1, FBL, SEH1L, MTHFD1L, SRSF7, CDCA8, DUSP6, DNPEP, EXO1, GMNN, TTC27, DHX15, TXNRD1, CDC6, HPRT1, TOMM40, DEK, NASP,
LRP8, USP1, PNO1, NAP1L1, HEATR1, NSUN2, HMGA1, UCHL5, JUN, CD44, RCC1, WDR75, SLC20A1, TARS1, PPIL1, TUBB2A, GARS1, LDHA, CHORDC1, CKS1B, IPO5, CCT5, FANCI, CHEK1, CDT1,
PKN1, EXOSC8, HNRNPD, BLM, IMPDH2, TFAM, CNGB1, CDK6, RFC5, BYSL, CENPF, ACOD1, SNRPA1, AGPAT5, TTF2, AMD1, PPA1, G3BP1, NDUFAF4, IFRD2, KPNB1, CACYBP, CMSS1, CENPK, ITM2C,
KNTC1, UNG, SLC16A1, PPIF, PSMD14, MSH2, NDC80, CENPA, KIF14, CDCA5, PDSS1, BUB1B, PTTG1, TUBA1B, SLC1A5, DIMT1, EXOSC2, PLK1, ANXA2, CDC25A, MYBBP1A, NAA15, ACTL6A
